# arginine metabolic process

Organism: Caenorhabditis elegans
Source: Gene Ontology annotations
Aspect: biological process
Evidence codes: IBA biological aspect of ancestor; IEA electronic annotation

The chemical reactions and pathways involving arginine, 2-amino-5-(carbamimidamido)pentanoic acid.

Genes annotated directly (1):
- argn-1 (Arginase): involved in, IEA; IBA

Further genes annotated to more specific terms (1):
oatr-1

Identifier: GO:0006525
Synonyms: arginine metabolism
Parent terms: is a amino acid metabolic process; is a carboxylic acid metabolic process
Child terms with annotated genes: L-arginine catabolic process (1)
